# chrac

Organism: Homo sapiens
Source: Harmonizome dataset COMPARTMENTS Text-mining Protein Localization Evidence Scores
Set type: cellular component
Association: protein-cellular component associations from automated text-mining of biomedical literature
Measurement: association by text-mining

An ISWI complex that contains an ATPase subunit of the ISWI family (SNF2H in mammals, Isw2 in S. cerevisiae), an ACF1 homolog, and additional small histone fold subunits (generally two of these, but Xenopus has only one and some additional non-conserved subunits). CHRAC plays roles in the regulation of RNA polymerase II transcription and in DNA replication and repair. (Gene Ontology, GO_0008623)

Genes (159):
SMARCA5, CHRAC1, POLE3, H3-3A, H3-3B, H3-7, FOXA1, SMARCA4, ZNF668, TFAP2C, MUM1, ZNF154, ARID3A, SMARCA2, WIPF2, UTP3, BAZ1B, NR3C1, EPM2AIP1, SPO11, PKNOX1, IRF4, YEATS4, FOXJ2, HDAC9,
PAX5, SETD2, DNMT3B, B3GNT3, SATB1, VNN1, RAG2, SPI1, CPEB1, PBRM1, EBF1, KAT2A, MND1, JCHAIN, CD4, IKZF1, RUNX1, TRAC, FOSL2, POLR2E, H4C4, H4C1, H4C6, H4C12, H4C2,
H4C9, H4C14, H4C8, H4C11, H4C15, H4C3, H4C5, H4C16, H4C13, CYP19A1, NPAS2, PRDM9, CTCF, BMP10, BAZ1A, GATA3, PRMT5, ADAM23, TLX1, AVPR1A, PAX2, HDAC10, IL7R, BATF, USP2,
PIGM, MARS1, ADAM28, MYOD1, GATA2, KDM4A, OXA1L, CXXC1, SFTPA2, PTF1A, FZD3, HMGB1, H2AC20, H2AC19, H2AC18, KLF9, DNAH8, GHRHR, PSIP1, TBX21, IRAK3, HLTF, ESR1, MYOG, IPO13,
CRTC2, HOXB4, GMNN, H1-3, KAT5, CYP17A1, TET2, NIT1, BCL11B, NDN, IL22, AICDA, H2AX, RELB, STAT3, HDAC1, RAB25, FOXP3, KAT7, TCF7L2, WIF1, HPSE, NUPR1, ETS1, KLF4,
BCL6, TCF7, CIITA, SOX6, CDKN2D, THBS4, EP300, RELA, HDAC11, CDX2, MEIS1, SIRT1, CREB1, LMO2, SFTPA1, RNF168, KMT2B, H1-5, SOCS3, DAD1, STAT6, ARG2, ARID1A, JUN, DNMT1,
KLF2, RAG1, CR2, METTL13, NFYB, TP53, OTX2, GCNT2, SP1
